microRNA set: P04386 Histamine H2 receptor mediated signaling pathway
Species: Homo sapiens
Database: miEAA, miRWalk Pathways mature

microRNAs (44):
hsa-let-7b-5p, hsa-let-7e-5p, hsa-miR-1-3p, hsa-miR-100-5p, hsa-miR-101-3p, hsa-miR-103a-3p, hsa-miR-106a-5p, hsa-miR-10a-5p, hsa-miR-124-3p, hsa-miR-1260b, hsa-miR-128-3p, hsa-miR-130b-3p, hsa-miR-148a-3p, hsa-miR-155-5p, hsa-miR-16-5p, hsa-miR-17-5p, hsa-miR-186-5p, hsa-miR-196b-5p, hsa-miR-197-3p, hsa-miR-19b-3p, hsa-miR-21-5p, hsa-miR-22-3p, hsa-miR-23a-3p, hsa-miR-26b-5p, hsa-miR-27a-3p,
hsa-miR-27b-3p, hsa-miR-29c-3p, hsa-miR-30a-5p, hsa-miR-324-5p, hsa-miR-331-3p, hsa-miR-335-5p, hsa-miR-365a-3p, hsa-miR-375-3p, hsa-miR-423-5p, hsa-miR-425-5p, hsa-miR-484, hsa-miR-589-3p, hsa-miR-590-3p, hsa-miR-744-5p, hsa-miR-769-3p, hsa-miR-92b-3p, hsa-miR-93-5p, hsa-miR-98-5p, hsa-miR-99a-5p
